21558790
Homo sapiens, miEAA, miRBase Pubmed precursor

microRNAs (27):
- hsa-mir-4802
- hsa-mir-5004
- hsa-mir-5006
- hsa-mir-5009
- hsa-mir-4699
- hsa-mir-548ad
- hsa-mir-4433a
- hsa-mir-4787
- hsa-mir-4482
- hsa-mir-2467
- hsa-mir-4652
- hsa-mir-5008
- hsa-mir-5011
- hsa-mir-548ap
- hsa-mir-5001
- hsa-mir-548ah
- hsa-mir-4684
- hsa-mir-5000
- hsa-mir-4713
- hsa-mir-5002
- hsa-mir-548ao
- hsa-mir-5007
- hsa-mir-4999
- hsa-mir-5003
- hsa-mir-5010
- hsa-mir-4755
- hsa-mir-4798
